Organism: Danio rerio
Source: ZFIN single-gene phenotypes, by affected structure or process
Aspect: zebrafish anatomy

Genes whose perturbation gives this phenotype (15):
- bmp1a (bone morphogenetic protein 1a): (cuboid) bmp1a<tm317a/tm317a> ZDB-PUB-120410-3
- chd7 (chromodomain helicase DNA binding protein 7): (decreased distribution) chd7<iaf17/iaf17> ZDB-PUB-240314-5
- col1a1a (collagen, type I, alpha 1a): (increased accumulation rib) col1a1a<tt281/tt281> ZDB-PUB-180808-7; (cuboid) col1a1a<dc124/+> (AB) ZDB-PUB-180418-64; (increased accumulation rib) col1a1a<dc124/+> ZDB-PUB-180808-7; 3 more
- col1a1b (collagen, type I, alpha 1b): (increased accumulation rib) col1a1b<dmh29/+> ZDB-PUB-180808-7; (increased accumulation rib) col1a1b<sa12931/sa12931> ZDB-PUB-180808-7
- col1a2 (collagen, type I, alpha 2): (increased accumulation rib) col1a2<dmh15/+> ZDB-PUB-180808-7
- crtap (cartilage associated protein): (endoplasmic reticulum cisternal network increased size) crtap<upv1/upv1> ZDB-PUB-200403-81
- cyp26b1 (cytochrome P450 family 26 subfamily B member 1): (rough endoplasmic reticulum decreased amount) cyp26b1<t24295/t24295> ZDB-PUB-111111-5; (star shaped) cyp26b1<t24295/t24295> ZDB-PUB-111111-5
- gnptab (N-acetylglucosamine-1-phosphate transferase subunits alpha and beta): (decreased amount) b1212Tg + MO1-gnptab ZDB-PUB-150926-4
- p3h1 (prolyl 3-hydroxylase 1): (endoplasmic reticulum cisternal network increased size) p3h1<upv2/upv2> ZDB-PUB-200403-81
- panx3 (pannexin 3): (decreased amount) WT + MO1-panx3 + MO4-tp53 ZDB-PUB-150718-4; (decreased distribution) WT + MO1-panx3 + MO4-tp53 ZDB-PUB-150718-4; (absent) WT + MO1-panx3 + MO4-tp53 ZDB-PUB-150718-4
- plcb3 (phospholipase C, beta 3 (phosphatidylinositol-specific)): (decreased amount) plcb3<tg203e/tg203e> ZDB-PUB-030304-18
- plod2 (procollagen-lysine, 2-oxoglutarate 5-dioxygenase 2): (increased accumulation rib) plod2<sa1768/sa1768> ZDB-PUB-180808-7
- sp7 (Sp7 transcription factor): (extracellular matrix composition) sp7<hu2790/hu2790> ZDB-PUB-160320-10; (nucleus composition) sp7<hu2790/hu2790> ZDB-PUB-160320-10; (nucleus circular) sp7<hu2790/hu2790> ZDB-PUB-160320-10
- stat3 (signal transducer and activator of transcription 3 (acute-phase response factor)): (decreased amount) stat3<mdu35/mdu35> ZDB-PUB-240111-21
- tmem38b (transmembrane protein 38B): (endoplasmic reticulum cisternal network increased size) tmem38b<upv5/upv5> (AB) ZDB-PUB-230210-22; (endoplasmic reticulum cisternal network increased size) tmem38b<upv4/upv4> (AB) ZDB-PUB-230210-22

Phenotype: osteoblast
A bone-forming cell which secretes an extracellular matrix. Hydroxyapatite crystals are then deposited into the matrix to form bone.
Identifier: ZFA:0009031
Synonyms: osteoblasts
Parent terms: is a anatomical entity; is a cell
